Kinome_3161
Homo sapiens, DSigDB

Evidence: kinase inhibitor profiling, Roche panel

Targets (5):
- JAK2 (Janus kinase 2): Ki 5.01187 nM
- NTRK3 (neurotrophic receptor tyrosine kinase 3): Ki 5.01187 nM
- JAK3 (Janus kinase 3): Ki 7.94328 nM
- ROS1 (ROS proto-oncogene 1, receptor tyrosine kinase): Ki 7.94328 nM
- FRK (fyn related Src family tyrosine kinase): Ki 10.0 nM
